Transcription factor: PRMT3 (protein arginine methyltransferase 3)
Species: Homo sapiens
Database: ChEA3 tissue library, prostate
Content: genes co-expressed with the factor in samples of this tissue

Co-expressed genes (300):
GON7, PSMG1, MRPL39, DIMT1, TIPIN, PCGF6, PWP1, MRPL13, TEX30, ADK, SFR1, WDR43, CKLF, GTF2H1, EEF1E1, GGH, TOMM5, BRIX1, VMA21, CCT5, ARMC1, GLRX3, PPIL1, CPSF3, MASTL,
NOC3L, WDR36, PUS7, NIP7, CDC123, PDSS1, DPM1, FANCM, NUDCD1, CISD1, NPM1, ATF1, DDX50, PPA1, LRR1, CBFB, DCUN1D5, PRELID3B, PDCD10, TMEM126B, RAN, GPN3, MTIF2, ZW10, PRIM1,
NUP37, BCCIP, EIF2S1, DNA2, MCMBP, SLBP, DDIAS, ACTL6A, PSMD14, PARPBP, MAD2L1, NOL11, UTP15, MSANTD3, CEP20, HSPA14, PSMD12, INTS13, GTPBP4, TRMT5, CDKN3, DEPDC1B, CCT6A, FANCB, DNAAF2,
NUP35, DERA, DUS4L, CHCHD3, NAE1, NUDT15, ASF1A, MAK16, TGDS, CLP1, MRPL58, NEIL3, KIF18A, RAD51AP1, SSBP1, BUB3, LRPPRC, MRPL16, WDHD1, MED21, MELK, TRMT10C, EIF3M, VDAC2, PNO1,
TTK, YARS2, HAUS1, IARS1, RACGAP1, CIAO2A, CIP2A, AURKA, ABCE1, CDCA4, TRIAP1, MRPS30, MRPL11, ABRAXAS2, CEP55, CHUK, PPAT, HAUS6, GSKIP, PTTG1, MAGOHB, NETO2, NPM3, INTS2, TMEM126A,
TAF5, POLR3F, GNPDA2, STK26, AASDHPPT, EXOSC3, ECT2, PSMA1, C1QBP, VBP1, COX10, TAF4B, GRPEL1, NUDT5, EMC8, METTL5, SUPV3L1, FBXO5, DUSP12, RPL26L1, RTN4IP1, TSR1, C9orf40, NIFK, GDI2,
COQ2, PSMC1, KANSL2, RARS1, NDUFAB1, FBXO45, SPDL1, EXOSC8, RBBP8, TXNDC17, CLNS1A, MRPL50, BTBD10, NCAPG, FAM216A, VRK1, DCK, OPA1, TFB2M, PPP1R14B, TSEN15, ALKBH8, MTHFD2, CSTF3, SKP2,
DDX21, POLR1B, PALB2, ALKBH3, TXN, DTD1, UTP20, SAAL1, PFDN4, TIMM23, NIPA2, UTP18, SUCLA2, CKS1B, EXO1, KPNA2, COPS3, KNSTRN, CSTF2, MED30, KARS1, COA4, RLIG1, HEATR1, PSMG2,
IPO11, PHF5A, GAS2L3, YEATS4, TFAM, ZFP91, BUB1, PDCD2L, BUB1B, POLE2, POLR3B, DSCC1, MIMS1, GTF2A2, PET117, CYCS, ABCF2, TATDN1, CHAC2, OLA1, IPO5, NUP155, NEDD1, LTV1, CCT2,
SET, ALYREF, TRIP13, NAA20, POLE3, WDR12, COMMD3-BMI1, NME1, CHCHD4, PSMC2, GPR180, RRM1, GEMIN5, CKS2, PSMA3, VDAC1, MOSPD1, IPO7, PEX3, PPP2CA, FASTKD1, TRUB1, SLIRP, PHB1, COMMD8,
NLN, CCT4, CACYBP, SDHAF3, SDHD, SMIM30, PSMA2, TAF9, API5, VPS35, DCLRE1A, ISCA1, UBE2D1, CCNB2, NDC1, RP11-564D11.3, RFC4, PINX1, ANAPC1, RIDA, MRPS23, NCBP1, PNP, DBF4, TSFM,
TSG101, RINT1, GART, CHEK1, CDCA7, WDR75, MTERF3, PTPMT1, RFC5, ERCC6L, RECQL, TOMM22, CENPA, FXN, BOLA2B, AFG2B, LYSMD2, CNIH4, CDC45, HAT1, FAR1, NDC80, ALKBH1, SIVA1, GTF2E2
